TRIM28 (Homo sapiens): relations recorded in curated interaction databases (part 1 of 2)

TRIM28 interacts with AAAS (BioGRID) [PMID 29955894]; AAR2 (BioGRID) [PMID 28515276]; AARS2 (BioGRID) [PMID 29955894]; ABCD3 (BioGRID) [PMID 29955894]; ABCE1 (BioGRID) [PMID 29955894]; ABCF1 (BioGRID) [PMID 29955894, 36736316]; ACAA2 (BioGRID) [PMID 29955894]; ACACA (BioGRID) [PMID 29955894]; ACE2 (BioGRID) [PMID 36057605]; ACLY (BioGRID) [PMID 35831314]; ACOT7 (BioGRID) [PMID 29955894]; ACP1 (BioGRID) [PMID 29955894]; ACTB (BioGRID/HPRD) [PMID 16212417, 35831314]; ACTC1 (BioGRID) [PMID 30890647]; ACTN4 (HPRD) [PMID 16212417]; ACTR1A (BioGRID) [PMID 29955894]; ACTR3 (BioGRID) [PMID 29955894]; ADAR (BioGRID) [PMID 29955894]; ADRM1 (BioGRID) [PMID 35831314]; AGL (BioGRID) [PMID 29955894]; AGPAT5 (BioGRID) [PMID 29955894]; AGPS (BioGRID) [PMID 29955894]; AGR2 (BioGRID) [PMID 30575818]; AHCY (IntAct/BioGRID) [PMID 28877994, 29955894]; AHSA1 (BioGRID) [PMID 26693507].
TRIM28 interacts with AICDA (BioGRID) [PMID 34983926]; AIMP1 (BioGRID) [PMID 29955894]; AIMP2 (BioGRID) [PMID 35546148]; AIRE (IntAct/BioGRID) [PMID 20085707]; AKAP8 (BioGRID) [PMID 29955894, 36129980]; AKAP8L (BioGRID) [PMID 25882849]; ALB (HPRD) [PMID 16212417]; ALDH16A1 (BioGRID) [PMID 29955894]; ALDH4A1 (BioGRID) [PMID 29955894]; ALDH9A1 (BioGRID) [PMID 29955894]; ALG5 (BioGRID) [PMID 29955894]; AMBN (BioGRID) [PMID 31753913]; AMER1 (BioGRID) [PMID 25882849]; AMFR (BioGRID) [PMID 21343306]; ANAPC7 (BioGRID) [PMID 35271311]; ANKHD1 (BioGRID) [PMID 29955894]; ANKRA2 (IntAct/BioGRID) [PMID 25752541]; ANKRD17 (BioGRID) [PMID 29955894]; ANLN (BioGRID) [PMID 29955894]; ANP32E (BioGRID) [PMID 29955894]; ANXA11 (BioGRID) [PMID 29955894]; ANXA7 (BioGRID) [PMID 29955894]; AP1G1 (BioGRID) [PMID 29955894]; AP1M1 (BioGRID) [PMID 29955894]; AP1S2 (BioGRID) [PMID 29955894].
TRIM28 interacts with AP2A1 (BioGRID) [PMID 29955894]; AP2M1 (BioGRID) [PMID 29955894]; AP3B1 (BioGRID) [PMID 29955894]; AP3D1 (BioGRID) [PMID 29955894]; AP3S1 (BioGRID) [PMID 29955894]; APAF1 (BioGRID) [PMID 29955894]; APC (IntAct) [PMID 16212417]; APC2 (HPRD) [PMID 16212417]; AR (BioGRID) [PMID 35785414]; ARAF (IntAct/BioGRID) [PMID 25852190, 29777862]; ARCN1 (BioGRID) [PMID 29955894]; ARF4 (BioGRID) [PMID 29955894]; ARF6 (IntAct/BioGRID) [PMID 17353931, 29955894]; ARHGAP24 (BioGRID) [PMID 36168627]; ARIH1 (BioGRID) [PMID 29955894]; ARIH2 (BioGRID) [PMID 29955894, 31253590]; ARL1 (BioGRID) [PMID 29955894]; ARL2 (BioGRID) [PMID 29955894]; ARMC5 (BioGRID) [PMID 35687106]; ARMC8 (BioGRID) [PMID 32068487]; ARNT (BioGRID) [PMID 27684187, 35031618]; ARPC1B (BioGRID) [PMID 29955894]; ARPC2 (BioGRID) [PMID 29955894]; ARPC3 (BioGRID) [PMID 29955894]; ARPC4 (BioGRID) [PMID 29955894].
TRIM28 interacts with ARRB2 (IntAct/BioGRID) [PMID 17620599]; ASCC3 (BioGRID) [PMID 29955894]; ASF1B (BioGRID) [PMID 35831314]; ASNS (BioGRID) [PMID 29955894]; ASXL1 (BioGRID) [PMID 36180891]; ASXL2 (BioGRID) [PMID 36180891]; ATF1 (BioGRID) [PMID 29884807]; ATG16L1 (BioGRID) [PMID 30196744]; ATM (BioGRID) [PMID 23096706, 28249048]; ATP1A1 (BioGRID) [PMID 29955894]; ATP1A2 (BioGRID) [PMID 29955894]; ATP2A3 (BioGRID) [PMID 29955894]; ATP5F1A (BioGRID) [PMID 29955894]; ATP5F1C (BioGRID) [PMID 29955894]; ATP5PO (BioGRID) [PMID 29955894]; ATRX (BioGRID) [PMID 27029610]; ATXN3 (BioGRID) [PMID 30455355]; AUP1 (BioGRID) [PMID 29955894]; AURKA (BioGRID) [PMID 23443559]; AURKB (BioGRID) [PMID 29955894]; BAG1 (BioGRID) [PMID 34428256]; BAG6 (BioGRID) [PMID 33783327]; BAHD1 (BioGRID) [PMID 21252314]; BAP1 (BioGRID) [PMID 35446349]; BAZ1B (BioGRID) [PMID 29955894].
TRIM28 interacts with BCAR3 (IntAct) [PMID 17353931]; BCAS2 (BioGRID) [PMID 29955894]; BCAT1 (BioGRID) [PMID 29955894]; BCL11B (BioGRID) [PMID 33514850]; BCL2A1 (BioGRID) [PMID 30042493]; BIRC3 (BioGRID) [PMID 30948266]; BIRC6 (BioGRID) [PMID 29955894]; BLVRA (BioGRID) [PMID 29955894]; BMI1 (IntAct/BioGRID) [PMID 24457600, 34316702]; BMP7 (BioGRID) [PMID 30663414]; BRCA1 (IntAct/BioGRID) [PMID 26831064, 29656893]; BRCC3 (BioGRID) [PMID 22863883]; BRD4 (BioGRID) [PMID 30554943, 31239290, 32416067]; BRD7 (BioGRID) [PMID 30940648]; BTF3 (BioGRID) [PMID 33644029]; BUD23 (BioGRID) [PMID 29955894]; CAD (BioGRID) [PMID 29955894]; CAND1 (IntAct/BioGRID) [PMID 21145461]; CAND2 (BioGRID) [PMID 29955894]; CAPN1 (BioGRID) [PMID 29955894]; CAPZA1 (HPRD) [PMID 16212417]; CAPZA2 (BioGRID/HPRD) [PMID 16212417, 29955894]; CAPZB (BioGRID) [PMID 35271311, 35831314]; CARM1 (BioGRID) [PMID 29955894, 35831314, 36659810]; CASP1 (BioGRID) [PMID 34373456].
TRIM28 interacts with CASP3 (BIND/BioGRID) [PMID 16179924, 29955894]; CASP8 (BIND/BioGRID) [PMID 16179924, 35044632]; CBFB (BioGRID) [PMID 29955894]; CBLL1 (IntAct/BioGRID) [PMID 36266428]; CBS (BioGRID) [PMID 29955894]; CBX1 (IntAct/BioGRID/HPRD) [PMID 10330177, 10562550, 10938122, 11336697, 18590578, 21888893 and 9 more]; CBX3 (IntAct/DIP/BioGRID/HPRD) [PMID 10330177, 10562550, 11336697, 19498464, 20675861, 20850016 and 9 more]; CBX5 (IntAct/DIP/BioGRID/HPRD) [PMID 10330177, 10562550, 10938122, 11336697, 12154074, 12411497 and 18 more]; CBX8 (DIP) [PMID 21531907]; CCAR1 (BioGRID) [PMID 29955894]; CCAR2 (DIP/BioGRID) [PMID 18235501, 25882849, 36036574]; CCDC47 (BioGRID) [PMID 29955894]; CCDC6 (BioGRID) [PMID 22863883]; CCDC8 (BioGRID) [PMID 24711643]; CCNA1 (IntAct) [PMID 17353931]; CCNA2 (BioGRID) [PMID 33082525]; CCNB1 (BioGRID) [PMID 27030811]; CCND1 (BioGRID) [PMID 21654808]; CCND2 (BioGRID) [PMID 27371349]; CCNF (BioGRID) [PMID 33729478, 36114006]; CCNT1 (BioGRID) [PMID 27684187]; CCT2 (BioGRID) [PMID 22939629]; CCT3 (BioGRID) [PMID 22863883, 29955894]; CCT4 (BioGRID) [PMID 29955894]; CCT5 (BioGRID) [PMID 22939629].
TRIM28 interacts with CCT6A (BioGRID) [PMID 29955894]; CCT7 (BioGRID) [PMID 22939629]; CCT8 (BioGRID) [PMID 22939629, 29955894, 35831314]; CDC23 (BioGRID) [PMID 29955894]; CDC26 (BioGRID) [PMID 35271311]; CDC34 (BioGRID) [PMID 20864041]; CDC37 (BioGRID) [PMID 29955894]; CDC42 (BioGRID) [PMID 29955894, 31478661]; CDC5L (IntAct) [PMID 20467437]; CDC73 (BioGRID) [PMID 29955894]; CDCA4 (BioGRID) [PMID 17141982]; CDK1 (BioGRID) [PMID 29955894]; CDK12 (BioGRID) [PMID 29955894]; CDK2 (BioGRID) [PMID 21319273]; CDK4 (BioGRID) [PMID 29955894]; CDK5 (BioGRID) [PMID 29955894]; CDK5RAP3 (BioGRID) [PMID 29955894]; CDK6 (BioGRID) [PMID 29955894]; CDK9 (BioGRID) [PMID 17643375, 29955894, 30652970, 32402252, 35031618]; CDKN1B (BioGRID) [PMID 33589597]; CDKN2A (BioGRID) [PMID 26055329]; CEBPB (BioGRID/HPRD) [PMID 9742105]; CEBPZ (BioGRID) [PMID 29955894]; CENPF (BioGRID) [PMID 29955894]; CEP250 (BioGRID) [PMID 23443559].
TRIM28 interacts with CEP63 (IntAct) [PMID 35709258]; CFTR (IntAct/BioGRID) [PMID 26618866, 36012204]; CHAF1A (IntAct/HPRD) [PMID 10938122, 19498464]; CHAF1B (IntAct/BioGRID) [PMID 19498464, 27705803]; CHAMP1 (BioGRID) [PMID 29955894]; CHCHD3 (BioGRID) [PMID 29955894]; CHD3 (IntAct/DIP/BioGRID/HPRD) [PMID 16169070, 18082607, 18235501, 21642969, 24018422, 28977666 and 1 more]; CHD4 (BioGRID) [PMID 28977666, 29955894, 35831314]; CHEK2 (BioGRID) [PMID 22496453]; CIAO1 (IntAct/BioGRID) [PMID 17353931, 29955894]; CIC (BioGRID) [PMID 29844126]; CIT (BioGRID) [PMID 31586073]; CLASP2 (BioGRID) [PMID 36129980]; CLPX (BioGRID) [PMID 29955894]; CLTC (BioGRID) [PMID 29955894]; CMAS (BioGRID) [PMID 29955894]; CNDP2 (BioGRID) [PMID 35831314]; CNOT1 (BioGRID) [PMID 29955894]; CNPY2 (IntAct/BioGRID) [PMID 30021884]; COPA (BioGRID) [PMID 29955894]; COPB1 (BioGRID) [PMID 29955894]; COPB2 (BioGRID) [PMID 29955894]; COPG1 (BioGRID) [PMID 29955894]; COPG2 (BioGRID) [PMID 29955894]; COPS2 (BioGRID) [PMID 29955894].
TRIM28 interacts with COPS5 (IntAct/BioGRID) [PMID 21145461]; COPZ1 (BioGRID) [PMID 29955894]; CORO1B (BioGRID) [PMID 29955894]; CORO1C (BioGRID) [PMID 29955894]; COX15 (IntAct/BioGRID) [PMID 29128334]; CPNE3 (BioGRID) [PMID 29955894]; CPS1 (BioGRID) [PMID 29955894]; CREBBP (BioGRID) [PMID 20508149]; CRY1 (BioGRID) [PMID 25756610]; CSDE1 (BioGRID) [PMID 35831314, 36354136]; CSNK2A1 (BioGRID) [PMID 35271311]; CSNK2A2 (BioGRID) [PMID 35271311]; CSTF2 (BioGRID) [PMID 32068487]; CTBP1 (IntAct) [PMID 31041561]; CTIF (BioGRID) [PMID 33783327]; CTNNB1 (BioGRID/HPRD) [PMID 16212417, 27684187]; CTNNBL1 (BioGRID) [PMID 29955894]; CTPS1 (BioGRID) [PMID 29955894]; CTPS2 (BioGRID) [PMID 29955894]; CTSD (BIND) [PMID 16179924]; CTTN (IntAct) [PMID 28877994]; CUL1 (IntAct/BioGRID) [PMID 21145461]; CUL2 (IntAct/BioGRID) [PMID 21145461]; CUL3 (IntAct/BioGRID) [PMID 21145461, 35563538]; CUL4A (BioGRID) [PMID 32068487].
TRIM28 interacts with CUL7 (BioGRID) [PMID 24711643]; CYCS (BioGRID) [PMID 29955894]; CYFIP1 (BioGRID) [PMID 29955894]; CYREN (BioGRID) [PMID 30017584]; DAP3 (BioGRID) [PMID 29955894]; DARS1 (BioGRID) [PMID 29955894]; DARS2 (BioGRID) [PMID 29955894]; DAXX (BioGRID) [PMID 29084956]; DAZAP1 (BioGRID) [PMID 29955894]; DCAF1 (BioGRID) [PMID 35271311]; DCAF13 (BioGRID) [PMID 29955894]; DCTN1 (BioGRID) [PMID 29955894, 33783327]; DCTN4 (BioGRID) [PMID 29955894]; DCTN5 (BioGRID) [PMID 29955894]; DDB1 (BioGRID) [PMID 32068487]; DDRGK1 (BioGRID) [PMID 32807901]; DDX17 (BioGRID) [PMID 29955894]; DDX19A (BioGRID) [PMID 29955894]; DDX19B (BioGRID) [PMID 29955894]; DDX21 (BioGRID) [PMID 32068487]; DDX24 (BioGRID) [PMID 29955894]; DDX39A (BioGRID) [PMID 29955894]; DDX39B (BioGRID) [PMID 29955894]; DDX3X (BioGRID) [PMID 29955894]; DDX3Y (BioGRID) [PMID 29955894].
TRIM28 interacts with DDX5 (BioGRID) [PMID 25882849, 29955894, 35549637, 35831314]; DDX52 (BioGRID) [PMID 29955894]; DDX6 (IntAct/BioGRID) [PMID 26184334, 29955894]; DHX15 (BioGRID) [PMID 32068487]; DHX16 (BioGRID) [PMID 29955894]; DHX29 (BioGRID) [PMID 29955894]; DHX30 (BioGRID) [PMID 29955894]; DHX33 (BioGRID) [PMID 29955894]; DHX34 (BioGRID) [PMID 31753913]; DHX37 (BioGRID) [PMID 29955894]; DHX38 (BioGRID) [PMID 29955894]; DHX8 (BioGRID) [PMID 29955894]; DHX9 (BioGRID) [PMID 29955894]; DIMT1 (BioGRID) [PMID 29955894]; DLD (IntAct/BioGRID) [PMID 29128334]; DLST (IntAct/BioGRID) [PMID 29128334]; DMAC2 (BioGRID) [PMID 29955894]; DNAH5 (BioGRID) [PMID 29955894]; DNAH8 (BioGRID) [PMID 29955894]; DNAJA1 (BioGRID) [PMID 29955894]; DNAJA2 (BioGRID) [PMID 29955894]; DNAJB11 (BioGRID) [PMID 35831314]; DNAJB6 (BioGRID) [PMID 29955894]; DNAJC3 (BioGRID) [PMID 29955894]; DNAJC9 (BioGRID) [PMID 29955894].
TRIM28 interacts with DNM1L (IntAct/BioGRID) [PMID 29128334]; DNMT1 (BioGRID) [PMID 21670149, 22055183, 29955894, 35831314]; DNMT3A (BioGRID) [PMID 22055183]; DNMT3B (BioGRID) [PMID 22055183]; DOT1L (BioGRID) [PMID 35850772]; DPH6 (BioGRID) [PMID 29955894]; DPM1 (BioGRID) [PMID 29955894]; DRG2 (BioGRID) [PMID 29955894]; DUSP23 (BioGRID) [PMID 29955894]; DVL2 (BioGRID) [PMID 36398662]; DYNC1H1 (BioGRID) [PMID 29955894, 35831314]; DYNC1I2 (BioGRID) [PMID 29955894, 35831314]; DYNC1LI1 (BioGRID) [PMID 35831314]; DYNC1LI2 (BioGRID) [PMID 35831314]; E2F1 (BioGRID) [PMID 17704056, 22496453]; E2F3 (IntAct/BioGRID) [PMID 22157815, 23060449]; E2F4 (BioGRID) [PMID 23060449]; EAF1 (BioGRID) [PMID 36036574]; ECHDC1 (BioGRID) [PMID 29955894]; ECT2 (BioGRID) [PMID 31586073]; EED (BioGRID) [PMID 24457600]; EEF1B2 (BioGRID) [PMID 29955894]; EEF1D (BioGRID) [PMID 29955894]; EEF1G (BioGRID) [PMID 29955894]; EFL1 (BioGRID) [PMID 29955894].
TRIM28 interacts with EFTUD2 (BioGRID) [PMID 28515276]; EGFR (IntAct/BioGRID) [PMID 24780295]; EHD4 (BioGRID) [PMID 29955894]; EHMT1 (BioGRID) [PMID 29955894]; EHMT2 (IntAct/BioGRID) [PMID 27705803, 29955894]; EIF2A (BioGRID) [PMID 29955894]; EIF2AK2 (BioGRID) [PMID 29955894]; EIF2B4 (BioGRID) [PMID 29955894]; EIF2S1 (BioGRID) [PMID 29955894]; EIF2S2 (BioGRID) [PMID 29955894]; EIF2S3 (BioGRID) [PMID 29955894, 35831314]; EIF3C (BioGRID) [PMID 29955894]; EIF3D (BioGRID) [PMID 29955894]; EIF3F (BioGRID) [PMID 29955894, 31527668]; EIF3L (BioGRID) [PMID 29955894]; EIF4A1 (BioGRID) [PMID 29955894]; EIF4A2 (BioGRID) [PMID 29955894]; EIF4A3 (BioGRID) [PMID 29955894]; EIF4B (BioGRID) [PMID 35831314]; EIF4G3 (BioGRID) [PMID 29955894]; EIF5 (BioGRID) [PMID 29955894]; EIF6 (BioGRID) [PMID 29955894]; ELAVL1 (BioGRID) [PMID 29955894]; ELL (BioGRID) [PMID 36036574]; ELOA (BioGRID) [PMID 35831314].
TRIM28 interacts with ELOB (BioGRID) [PMID 35831314]; ELP1 (BioGRID) [PMID 29955894]; ELP2 (BioGRID) [PMID 29955894]; EMC1 (BioGRID) [PMID 29955894]; EMD (BioGRID) [PMID 17620012, 29955894]; EMSY (BioGRID) [PMID 36129980]; ENAH (BioGRID) [PMID 22863883]; EP300 (BioGRID) [PMID 33742100]; EPAS1 (BioGRID) [PMID 35031618]; EPB41L2 (BioGRID) [PMID 29955894]; EPPK1 (BioGRID) [PMID 29955894]; ERBB4 (BioGRID) [PMID 20858735]; ERCC2 (BioGRID) [PMID 29955894]; ERGIC1 (BioGRID) [PMID 29955894]; ERLIN2 (IntAct/BioGRID) [PMID 21343306]; ESR1 (BioGRID/HPRD) [PMID 9774463, 33731348]; EXOC4 (BioGRID) [PMID 29955894]; EXOSC1 (BioGRID) [PMID 29955894]; EXOSC3 (BioGRID) [PMID 29955894]; EXOSC8 (BioGRID) [PMID 29955894]; EXOSC9 (BioGRID) [PMID 29955894]; EZH2 (BioGRID) [PMID 24457600, 27634302, 28068325, 32956422, 36517590]; FAF1 (BioGRID) [PMID 28443643]; FAF2 (BioGRID) [PMID 29955894]; FANCD2 (BioGRID) [PMID 29955894, 31180492].
TRIM28 interacts with FARSA (BioGRID) [PMID 29955894]; FARSB (BioGRID) [PMID 29955894]; FASN (BioGRID) [PMID 29955894, 34231239]; FBL (BioGRID) [PMID 32068487]; FBP1 (BioGRID) [PMID 28394358, 30201002, 34854226]; FBXO6 (BioGRID) [PMID 22268729]; FDPS (BioGRID) [PMID 29955894]; FDXR (BioGRID) [PMID 29955894]; FEN1 (BioGRID) [PMID 29955894]; FES (BioGRID) [PMID 16792528]; FHL2 (BioGRID) [PMID 29955894]; FHL3 (BioGRID) [PMID 29955894]; FKBP4 (BioGRID) [PMID 29955894]; FKBP5 (BioGRID) [PMID 29955894]; FLII (BioGRID) [PMID 29955894]; FMR1 (IntAct) [PMID 32525608]; FN1 (BioGRID) [PMID 19738201]; FNDC3A (BioGRID) [PMID 29955894, 32963011]; FOXP3 (IntAct) [PMID 23543754]; FSCN1 (BioGRID) [PMID 29955894]; FTL (BioGRID) [PMID 33961781]; FUBP3 (BioGRID) [PMID 29955894]; FUS (BioGRID) [PMID 29884807]; FXR1 (BioGRID) [PMID 29955894]; FYN (IntAct/BioGRID) [PMID 31980649].
TRIM28 interacts with FZR1 (BioGRID) [PMID 33306668]; G3BP2 (BioGRID) [PMID 29955894]; GABARAPL2 (IntAct) [PMID 20562859]; GATA4 (BioGRID) [PMID 35182466]; GATD3 (BioGRID) [PMID 29955894]; GCN1 (BioGRID) [PMID 29955894]; GDI1 (IntAct/BioGRID) [PMID 26496610]; GEMIN5 (BioGRID) [PMID 35831314]; GEMIN7 (BioGRID) [PMID 29955894]; GFPT1 (BioGRID) [PMID 29955894]; GJA1 (BioGRID) [PMID 35391932]; GLB1 (BioGRID) [PMID 29955894]; GLMN (BioGRID) [PMID 35831314]; GMPPA (BioGRID) [PMID 29955894]; GMPPB (BioGRID) [PMID 29955894]; GMPR2 (BioGRID) [PMID 29955894]; GNAI3 (BioGRID) [PMID 29955894]; GNB1 (BioGRID) [PMID 29955894]; GNB2 (BioGRID) [PMID 29955894]; GPS1 (BioGRID) [PMID 29955894]; GPX1 (BioGRID) [PMID 33398366]; GRAMD4 (BioGRID) [PMID 34841685]; GRHPR (BioGRID) [PMID 29955894]; GRIK5 (BioGRID) [PMID 29955894]; GRWD1 (BioGRID) [PMID 29991511].
TRIM28 interacts with GSK3A (BioGRID) [PMID 27684187]; GSK3B (BioGRID) [PMID 30711629]; GSPT1 (BioGRID) [PMID 35831314]; GTF2B (BioGRID) [PMID 33082525]; GTF3C1 (BioGRID) [PMID 29955894]; GTF3C4 (BioGRID) [PMID 29955894]; GTF3C5 (BioGRID) [PMID 29955894]; GYS1 (BioGRID) [PMID 29955894]; H1-3 (BioGRID) [PMID 36129980]; H2AX (IntAct/BioGRID) [PMID 21317870, 21704408]; H3-3A (BioGRID) [PMID 17403666]; H3-3B (BioGRID) [PMID 17403666]; H3-4 (BioGRID) [PMID 23645696]; H3C1 (BioGRID) [PMID 20424263, 35969079]; H3C10 (BioGRID) [PMID 20424263, 35969079]; H3C11 (BioGRID) [PMID 20424263, 35969079]; H3C12 (BioGRID) [PMID 20424263, 35969079]; H3C2 (BioGRID) [PMID 20424263, 35969079]; H3C3 (BioGRID) [PMID 20424263, 35969079]; H3C4 (BioGRID) [PMID 20424263, 35969079]; H3C6 (BioGRID) [PMID 20424263, 35969079]; H3C7 (BioGRID) [PMID 20424263, 35969079]; H3C8 (BioGRID) [PMID 20424263, 35969079]; H4C1 (DIP/BioGRID) [PMID 21531907, 30804502, 32402252]; H4C11 (DIP/BioGRID) [PMID 21531907, 30804502, 32402252].
TRIM28 interacts with H4C12 (DIP/BioGRID) [PMID 21531907, 30804502, 32402252]; H4C13 (DIP/BioGRID) [PMID 21531907, 30804502, 32402252]; H4C14 (DIP/BioGRID) [PMID 21531907, 30804502, 32402252]; H4C15 (DIP/BioGRID) [PMID 21531907, 30804502, 32402252]; H4C16 (DIP/BioGRID) [PMID 21531907, 30804502, 32402252]; H4C2 (DIP/BioGRID) [PMID 21531907, 30804502, 32402252]; H4C3 (DIP/BioGRID) [PMID 21531907, 30804502, 32402252]; H4C4 (DIP/BioGRID) [PMID 21531907, 30804502, 32402252]; H4C5 (DIP/BioGRID) [PMID 21531907, 30804502, 32402252]; H4C6 (DIP/BioGRID) [PMID 21531907, 30804502, 32402252]; H4C8 (DIP/BioGRID) [PMID 21531907, 30804502, 32402252]; H4C9 (DIP/BioGRID) [PMID 21531907, 30804502, 32402252]; HADHA (BioGRID) [PMID 29955894]; HADHB (BioGRID) [PMID 29955894]; HAT1 (BioGRID) [PMID 29955894]; HAUS2 (BioGRID) [PMID 23443559]; HAX1 (BioGRID) [PMID 29955894]; HCFC1 (BioGRID) [PMID 26344197, 29955894]; HDAC1 (DIP/BioGRID) [PMID 21531907, 21669397, 22863883, 23060449, 32068487, 35831314]; HDAC10 (BioGRID) [PMID 20032463]; HDAC2 (DIP) [PMID 21531907]; HDAC3 (BioGRID/HPRD) [PMID 11013263, 18037959]; HDAC4 (BioGRID) [PMID 27684187]; HDAC5 (BioGRID) [PMID 21081666]; HDAC6 (BioGRID) [PMID 32869873, 33783327].
TRIM28 interacts with HDHD5 (BioGRID) [PMID 29955894]; HEATR1 (BioGRID) [PMID 29955894, 32068487]; HEATR6 (BioGRID) [PMID 35831314]; HERPUD1 (BioGRID) [PMID 36348010]; HEXIM1 (BioGRID) [PMID 29845934]; HIF1A (BioGRID) [PMID 24278015, 27320910, 35031618, 36637424]; HK1 (BioGRID) [PMID 29955894]; HLA-B (IntAct/BioGRID) [PMID 17353931]; HLA-C (IntAct) [PMID 17353931]; HMGB1 (IntAct/BioGRID) [PMID 29721183]; HNRNPC (BioGRID) [PMID 29955894]; HNRNPD (BioGRID) [PMID 29955894]; HNRNPDL (BioGRID) [PMID 29955894]; HNRNPF (BioGRID) [PMID 25882849, 29955894, 35831314]; HNRNPH1 (BioGRID) [PMID 29955894]; HNRNPH2 (BioGRID) [PMID 29955894]; HNRNPK (BioGRID) [PMID 29955894, 35831314]; HNRNPL (BioGRID) [PMID 29955894, 35831314]; HNRNPLL (BioGRID) [PMID 29955894]; HNRNPM (BioGRID) [PMID 29955894]; HNRNPR (BioGRID) [PMID 22863883]; HNRNPU (BioGRID) [PMID 29955894]; HPRT1 (BioGRID) [PMID 29955894]; HSD17B10 (IntAct/BioGRID) [PMID 29128334]; HSD17B7 (BioGRID) [PMID 29955894].
TRIM28 interacts with HSDL1 (BioGRID) [PMID 29955894]; HSPA14 (BioGRID) [PMID 29955894]; HSPA5 (HPRD) [PMID 16212417]; HSPH1 (BioGRID) [PMID 35831314]; HTATIP2 (BioGRID) [PMID 35831314]; HTATSF1 (BioGRID) [PMID 29955894]; HTRA2 (BioGRID) [PMID 17266347]; HUWE1 (BioGRID) [PMID 25147182, 29955894]; HYPK (BioGRID) [PMID 26344197]; IARS2 (BioGRID) [PMID 29955894]; IDH2 (BioGRID) [PMID 29955894]; IDI1 (BioGRID) [PMID 29955894]; IFI16 (BioGRID) [PMID 31665637, 35969079]; IFNG (IntAct) [PMID 23543754]; IFNLR1 (BioGRID) [PMID 36379255]; IGF2BP1 (BioGRID) [PMID 29955894]; IGF2BP2 (BioGRID) [PMID 29955894]; IGF2BP3 (BioGRID) [PMID 29955894]; IK (BioGRID) [PMID 29955894]; IKBKE (IntAct) [PMID 17353931]; IKBKG (IntAct) [PMID 14743216]; IKZF1 (BioGRID) [PMID 35583604]; IKZF3 (BioGRID) [PMID 35583604]; IL2 (IntAct) [PMID 23543754]; ILF2 (BioGRID) [PMID 29955894].
TRIM28 interacts with ILF3 (BioGRID) [PMID 29955894]; ILK (IntAct/BioGRID) [PMID 25852190]; ILKAP (BioGRID) [PMID 29955894]; IMP3 (BioGRID) [PMID 29955894]; IMPDH2 (BioGRID) [PMID 35831314]; INTS11 (BioGRID) [PMID 29955894]; IPO4 (BioGRID) [PMID 29955894]; IPO5 (BioGRID) [PMID 35831314]; IPO7 (BioGRID) [PMID 35271311]; IPO8 (IntAct/BioGRID) [PMID 26496610, 33961781, 35271311]; IQGAP1 (BioGRID) [PMID 29955894]; IQGAP2 (BioGRID) [PMID 29955894]; IQGAP3 (BioGRID) [PMID 29955894]; IRF1 (BioGRID) [PMID 21245151, 23134341]; IRF7 (BioGRID) [PMID 21940674, 35792897]; IRS4 (BioGRID) [PMID 25882849]; ITFG1 (BioGRID) [PMID 25437307]; ITGA4 (BioGRID) [PMID 22623428]; JPT1 (BioGRID) [PMID 26344197, 35596723]; JUN (IntAct) [PMID 25609649]; JUP (BioGRID) [PMID 35831314]; KARS1 (BioGRID) [PMID 29955894]; KAT6A (BioGRID) [PMID 36180891]; KCNK3 (IntAct) [PMID 36012204]; KCTD21 (BioGRID) [PMID 31685809].
TRIM28 interacts with KDELR1 (BioGRID) [PMID 29955894]; KDM1A (BioGRID) [PMID 21670149, 29955894, 32068487]; KDM5C (BioGRID) [PMID 33961781]; KEAP1 (BioGRID) [PMID 29955894]; KHDRBS1 (BioGRID) [PMID 25882849, 29955894]; KIF11 (BioGRID) [PMID 29955894]; KIF13B (BioGRID) [PMID 29955894]; KIF14 (BioGRID) [PMID 31586073]; KIF5B (BioGRID) [PMID 29955894, 35831314]; KIF5C (BioGRID) [PMID 29955894]; KIFBP (BioGRID) [PMID 29955894]; KLC1 (BioGRID) [PMID 29955894, 35831314]; KPNA1 (BioGRID) [PMID 29955894]; KPNA4 (BioGRID) [PMID 29955894]; KPNA5 (IntAct) [PMID 25158218]; KPNA6 (BioGRID) [PMID 29955894]; KRAS (BioGRID) [PMID 27684187]; KRBOX4 (IntAct/BioGRID) [PMID 26496610, 33961781]; KRBOX5 (IntAct/BioGRID) [PMID 28514442, 33961781]; KRT1 (HPRD) [PMID 16212417]; KRT9 (HPRD) [PMID 16212417]; L1TD1 (IntAct/BioGRID) [PMID 25702638, 26496610]; L3MBTL1 (IntAct/BioGRID) [PMID 27705803]; LACC1 (IntAct) [PMID 27478939]; LAP3 (BioGRID) [PMID 29955894].
TRIM28 interacts with LARP1 (BioGRID) [PMID 35831314]; LARP7 (BioGRID) [PMID 22863883, 26725010, 29845934]; LARS1 (BioGRID) [PMID 29955894]; LASP1 (BioGRID) [PMID 29955894]; LCMT1 (BioGRID) [PMID 29955894]; LDAH (BioGRID) [PMID 29955894]; LIG1 (BioGRID) [PMID 29955894]; LIMS1 (BioGRID) [PMID 29955894]; LIN28A (IntAct/BioGRID) [PMID 34816099, 35262736]; LIN28B (BioGRID) [PMID 29955894]; LINC00624 (BioGRID) [PMID 32869873]; LMNA (BioGRID) [PMID 22412018, 25948554]; LMNB1 (BioGRID) [PMID 35831314]; LRBA (BioGRID) [PMID 29955894]; LRRC47 (BioGRID) [PMID 29955894]; LRWD1 (BioGRID) [PMID 29955894]; LSM12 (BioGRID) [PMID 29955894]; LTN1 (BioGRID) [PMID 29955894]; LYN (BioGRID) [PMID 23645696]; LYPLA1 (BioGRID) [PMID 29955894]; LYPLA2 (BioGRID) [PMID 29955894]; LYPLAL1 (BioGRID) [PMID 29955894]; MAEA (BioGRID) [PMID 32068487]; MAGEA11 (BioGRID) [PMID 33004795]; MAGEA2 (IntAct/BioGRID) [PMID 20864041].
TRIM28 interacts with MAGEA2B (IntAct/BioGRID) [PMID 20864041]; MAGEA3 (IntAct/BioGRID) [PMID 20864041, 21277283, 28394358, 31267705]; MAGEA6 (IntAct/BioGRID) [PMID 20864041]; MAGEA9 (BioGRID) [PMID 33961781]; MAGEA9B (BioGRID) [PMID 33961781]; MAGEB2 (IntAct/BioGRID) [PMID 20864041]; MAGEC2 (IntAct/BioGRID) [PMID 20864041, 21277283, 23096706, 24866244, 27775077, 28394358 and 4 more]; MAGED1 (IntAct/BioGRID) [PMID 20864041]; MAGEE1 (IntAct/BioGRID) [PMID 20864041]; MAIP1 (BioGRID) [PMID 29955894]; MALAT1 (BioGRID) [PMID 28973437]; MAP1A (BioGRID) [PMID 29955894]; MAP1B (BioGRID) [PMID 29955894]; MAP1LC3A (IntAct) [PMID 20562859]; MAP1LC3B (IntAct) [PMID 20562859]; MAP1S (BioGRID) [PMID 29955894]; MAP3K4 (BioGRID) [PMID 29955894]; MAPKAPK2 (BioGRID) [PMID 23740979]; MAPT (IntAct) [PMID 26269332, 35063084]; MAST3 (IntAct/BioGRID) [PMID 25852190]; MATR3 (BioGRID) [PMID 29884807]; MBOAT7 (BioGRID) [PMID 29955894]; MCM2 (BioGRID) [PMID 29955894]; MCM3 (BioGRID) [PMID 29955894, 35831314]; MCM4 (BioGRID) [PMID 29955894, 32068487].
TRIM28 interacts with MCM5 (BioGRID/HPRD) [PMID 16212417, 29955894]; MCM6 (BioGRID) [PMID 29955894, 32068487]; MCM7 (BioGRID) [PMID 29955894, 32900933]; MCMBP (BioGRID) [PMID 35831314]; MDC1 (IntAct/BioGRID) [PMID 29656893]; MDM2 (BioGRID) [PMID 16107876, 17056014, 20858735, 32068487]; MED14 (BioGRID) [PMID 29955894]; MEMO1 (BioGRID) [PMID 29955894]; MEN1 (BioGRID) [PMID 35850772]; MEPCE (BioGRID) [PMID 17643375, 29845934]; METAP2 (BioGRID) [PMID 36736316]; METTL13 (BioGRID) [PMID 29955894]; METTL14 (IntAct/BioGRID) [PMID 29507755]; METTL3 (IntAct/BioGRID) [PMID 29507755]; MEX3C (IntAct/BioGRID) [PMID 22863774, 26471122]; MKI67 (BioGRID) [PMID 25882849]; MORC2 (BioGRID) [PMID 29955894]; MOV10 (BioGRID) [PMID 29955894]; MRE11 (BioGRID) [PMID 29955894, 35831314]; MRI1 (BioGRID) [PMID 29955894]; MRPL11 (BioGRID) [PMID 29955894]; MRPL22 (BioGRID) [PMID 29955894]; MRPL24 (BioGRID) [PMID 29955894]; MRPL37 (BioGRID) [PMID 29955894]; MRPL9 (BioGRID) [PMID 29955894].
TRIM28 interacts with MRPS10 (BioGRID) [PMID 29955894]; MRPS15 (BioGRID) [PMID 29955894]; MRPS18B (BioGRID) [PMID 29955894]; MRPS22 (BioGRID) [PMID 29955894]; MRPS23 (BioGRID) [PMID 29955894]; MRPS24 (BioGRID) [PMID 29955894]; MRPS26 (BioGRID) [PMID 29955894]; MRPS27 (BioGRID) [PMID 29955894]; MRPS30 (BioGRID) [PMID 29955894]; MRPS31 (BioGRID) [PMID 29955894]; MRPS34 (BioGRID) [PMID 29955894]; MRPS35 (BioGRID) [PMID 29955894]; MRPS9 (BioGRID) [PMID 29955894]; MSH2 (BioGRID) [PMID 29955894]; MSH3 (BioGRID) [PMID 29955894]; MSH6 (BioGRID) [PMID 29955894]; MSI2 (BioGRID) [PMID 29955894]; MSTO1 (BioGRID) [PMID 29955894]; MT-CO2 (BioGRID) [PMID 29955894]; MTA2 (BioGRID) [PMID 22863883, 32068487]; MTHFD1L (BioGRID) [PMID 29955894]; MTMR4 (BioGRID) [PMID 28675297]; MTOR (BioGRID) [PMID 29955894]; MTPAP (BioGRID) [PMID 29955894]; MTREX (BioGRID) [PMID 29955894].
TRIM28 interacts with MTSS1 (BioGRID) [PMID 35122005]; MYB (BioGRID) [PMID 14761981]; MYBBP1A (BioGRID) [PMID 29955894]; MYC (IntAct/BioGRID) [PMID 17314511, 17353931, 29467282, 35013218, 36424410]; MYCN (BioGRID) [PMID 35013218]; MYD88 (BioGRID) [PMID 29955894]; MYL12A (BioGRID) [PMID 29955894]; MYO6 (BioGRID) [PMID 29955894]; NAA40 (BioGRID) [PMID 33916271]; NAMPT (BioGRID) [PMID 29955894]; NAP1L1 (BioGRID) [PMID 29955894]; NAPA (IntAct) [PMID 28877994]; NAPG (IntAct) [PMID 28877994]; NARS1 (BioGRID) [PMID 29955894]; NARS2 (BioGRID) [PMID 29955894]; NBAS (BioGRID) [PMID 29955894]; NCAPD3 (BioGRID) [PMID 29955894]; NCAPG (BioGRID) [PMID 29955894]; NCAPG2 (BioGRID) [PMID 29955894]; NCAPH (BioGRID) [PMID 29955894]; NCBP1 (BioGRID) [PMID 35831314]; NCBP2 (IntAct) [PMID 32960270]; NCKAP1 (BioGRID) [PMID 29955894]; NCL (BioGRID) [PMID 32068487]; NCOR1 (IntAct/BioGRID/HPRD) [PMID 11013263, 14761981, 35831314].
TRIM28 interacts with NDN (IntAct/BioGRID) [PMID 20864041, 32529326]; NDUFS3 (BioGRID) [PMID 29955894]; NEK4 (IntAct/BioGRID) [PMID 25798074]; NELFB (BioGRID) [PMID 29955894]; NFE2L2 (BioGRID) [PMID 25995248]; NFKB1 (BioGRID) [PMID 35831314]; NFX1 (BioGRID) [PMID 31059266]; NGB (BioGRID) [PMID 31405213]; NIFK (BioGRID) [PMID 32068487]; NIP7 (BioGRID) [PMID 29955894]; NIPBL (BioGRID) [PMID 29955894]; NKX2-1 (BioGRID) [PMID 28192407]; NLE1 (BioGRID) [PMID 29955894]; NLRP3 (BioGRID) [PMID 34373456]; NME1 (IntAct/BioGRID) [PMID 31980649]; NMI (BioGRID) [PMID 35831314]; NOC4L (DIP) [PMID 18235501]; NOL11 (BioGRID) [PMID 29955894]; NOL6 (BioGRID) [PMID 29955894]; NOP56 (BioGRID) [PMID 29955894, 32068487]; NOP58 (BioGRID) [PMID 29955894, 32068487]; NOP9 (BioGRID) [PMID 29955894]; NOSIP (BioGRID) [PMID 29955894]; NOTCH1 (IntAct/BioGRID) [PMID 23022380]; NPM1 (BioGRID) [PMID 23402259, 26055329, 32068487].
TRIM28 interacts with NPM3 (BioGRID) [PMID 29955894]; NR2C1 (BioGRID) [PMID 21670149]; NR2C2 (BioGRID) [PMID 21670149, 30463901]; NR3C1 (BioGRID/HPRD) [PMID 9742105, 22863883]; NR4A1 (BioGRID) [PMID 19321449]; NR4A3 (BioGRID) [PMID 19321449]; NR5A1 (IntAct) [PMID 24635384]; NSD2 (BioGRID) [PMID 22972034, 31248990]; NSDHL (BioGRID) [PMID 29955894]; NSMCE3 (BioGRID) [PMID 20864041]; NSUN5 (BioGRID) [PMID 29955894]; NTPCR (BioGRID) [PMID 29955894]; NTRK1 (BioGRID) [PMID 25921289]; NUBP2 (BioGRID) [PMID 29955894]; NUMA1 (BioGRID) [PMID 25882849, 29955894, 35831314]; NUP133 (BioGRID) [PMID 29955894]; NUP160 (BioGRID) [PMID 29955894]; NUP188 (BioGRID) [PMID 29955894]; NUP205 (BioGRID) [PMID 29955894]; NUP214 (BioGRID) [PMID 26344197]; NUP35 (BioGRID) [PMID 29955894]; NUP62 (BioGRID) [PMID 29955894]; NUP88 (BioGRID) [PMID 29955894]; NUPR1 (BioGRID) [PMID 32780723]; NXF1 (BioGRID) [PMID 29955894].
TRIM28 interacts with OASL (IntAct/BioGRID) [PMID 30833792]; OBSL1 (BioGRID) [PMID 24711643]; OGA (BioGRID) [PMID 35831314]; OGT (BioGRID) [PMID 32994395]; OSGEP (BioGRID) [PMID 29955894]; OTUB1 (BioGRID) [PMID 35831314]; OXCT1 (BioGRID) [PMID 29955894]; OXER1 (BioGRID) [PMID 36348010]; OXSR1 (BioGRID) [PMID 29955894]; PA2G4 (BioGRID) [PMID 29955894]; PAFAH1B1 (BioGRID) [PMID 29955894]; PAGE4 (BioGRID) [PMID 32698014]; PAK1IP1 (BioGRID) [PMID 29955894]; PAK2 (IntAct) [PMID 17353931]; PAK4 (IntAct) [PMID 29100370]; PARD6B (BioGRID) [PMID 35831314]; PARG (BioGRID) [PMID 36129980]; PARK7 (IntAct/BioGRID) [PMID 29128334, 29955894]; PARP1 (BioGRID) [PMID 18676401]; PARP2 (BioGRID) [PMID 18676401]; PAX3 (BioGRID) [PMID 16945326, 20032463]; PBK (BioGRID) [PMID 35831314]; PC (BioGRID) [PMID 29955894]; PCBP1 (BioGRID) [PMID 27684187, 28963376]; PCGF6 (IntAct/BioGRID) [PMID 27705803].
TRIM28 interacts with PCK2 (BioGRID) [PMID 29955894]; PCNA (BioGRID) [PMID 29955894, 32900933, 35799276]; PCYT2 (BioGRID) [PMID 29955894]; PDCD11 (BioGRID) [PMID 29955894]; PDE12 (BioGRID) [PMID 29955894]; PDHA1 (BioGRID) [PMID 29955894]; PDHB (BioGRID) [PMID 29955894, 35831314]; PDIA3 (BioGRID) [PMID 35831314]; PDLIM5 (BioGRID) [PMID 35831314]; PDPR (BioGRID) [PMID 29955894]; PDS5A (BioGRID) [PMID 29955894]; PDS5B (BioGRID) [PMID 29955894]; PDXP (BioGRID) [PMID 29955894]; PES1 (BioGRID) [PMID 29955894]; PFAS (BioGRID) [PMID 29955894]; PFDN5 (BioGRID) [PMID 11585818]; PFKP (BioGRID) [PMID 29955894]; PFN2 (BioGRID) [PMID 35831314]; PGLS (BioGRID) [PMID 29955894]; PGM3 (BioGRID) [PMID 29955894]; PHB1 (BioGRID) [PMID 27025967]; PHB2 (BioGRID) [PMID 29955894]; PHGDH (IntAct) [PMID 28877994]; PIGK (BioGRID) [PMID 29955894]; PIH1D1 (BioGRID) [PMID 28515276].
TRIM28 interacts with PIK3C2A (BioGRID) [PMID 35271311]; PIK3C3 (BioGRID) [PMID 23569248, 36348010]; PIN1 (BioGRID) [PMID 29955894]; PINK1 (BioGRID) [PMID 31300519]; PKM (BioGRID) [PMID 29955894]; PLCG1 (BioGRID) [PMID 29955894]; PLEKHA2 (BioGRID) [PMID 19786618]; PLEKHA4 (BioGRID) [PMID 31091453]; PLEKHA7 (IntAct) [PMID 28877994]; PLK1 (BioGRID) [PMID 29955894]; PML (BioGRID/HPRD) [PMID 12438698, 34795231]; PMM2 (BioGRID) [PMID 29955894]; PMPCB (BioGRID) [PMID 29955894]; POGK (IntAct/BioGRID) [PMID 28514442, 29955894, 31753913, 33961781, 35271311]; POGZ (IntAct) [PMID 20562864]; POLA1 (BioGRID) [PMID 29955894]; POLD1 (BioGRID) [PMID 29955894]; POLE (BioGRID) [PMID 29955894]; POLR1A (BioGRID) [PMID 29955894]; POLR1B (BioGRID) [PMID 29955894]; POLR1C (BioGRID) [PMID 29955894]; POLR2A (BioGRID) [PMID 29955894, 32402252, 32900933]; POLR2B (BioGRID) [PMID 29955894]; POLR2E (BioGRID) [PMID 22863883, 29955894]; POLR3A (BioGRID) [PMID 29955894].